carnosine metabolic process
Saccharomyces cerevisiae S288C, Gene Ontology annotations

The chemical reactions and pathways involving the dipeptide beta-alanyl-L-histidine (carnosine).

Identifier: GO:0035498
Synonyms: carnosine metabolism
Parent terms: is a amino acid metabolic process; is a carboxylic acid metabolic process
Aspect: biological process
Evidence codes: IBA biological aspect of ancestor; IDA direct assay

Genes annotated directly (2):
- YNL092W (S-adenosylmethionine-dependent methyltransferase): involved in, IDA PMID:26001783; IBA
- YMR209C (uncharacterized protein): involved in, IBA
